Organism: Rattus norvegicus
Source: Rat Genome Database disease ontology annotations
Evidence codes: ISO sequence orthology; ISS sequence or structural similarity

Genes annotated directly (3):
- Bmp4 (bone morphogenetic protein 4): ISS from MouseDO
- Foxc1 (forkhead box C1): ISO from OMIM; ISO from ClinVar PMID:11170889
- Ift140 (intraflagellar transport 140): ISO from ClinVar PMID:25741868

Disease: Axenfeld-Rieger syndrome type 3
An Axenfeld-Rieger characterized by an anteriorly displaced Schwalbe line, the presence of another ocular anomaly (hypoplasia of iris stroma, corectopia, or iridocorneal adhesions), and nonocular anomalies including maxillary hypoplasia, hypodontia, microdontia, protuberant periumbilical skin, sensorineural hearing loss, and congenital cardiac or renal anomalies syndrome that has material basis in heterozygous mutation in the FOXC1 gene on chromosome 6p25.
Identifier: DOID:0110122
Synonyms: anterior chamber cleavage syndrome; anterior segment mesenchymal dysgenesis; Axenfeld-Rieger anomaly with cardiac defects and/or sensorineural hearing loss; RIEG3; Rieger syndrome type 3
Parent terms: is a Axenfeld-Rieger syndrome
